# regulation of extent of cell growth

Organism: Bos taurus
Source: Gene Ontology annotations
Aspect: biological process
Evidence codes: IEA electronic annotation

Any process that modulates the extent of cell growth.

Genes annotated directly (1):
- PLXNA3 (plexin A3): involved in, IEA

Further genes annotated to more specific terms (27):
- ABL1 (ABL proto-oncogene 1, non-receptor tyrosine kinase)
- BMPR2 (bone morphogenetic protein receptor type 2)
- CDH2 (cadherin 2)
- CDKL3 (cyclin dependent kinase like 3)
- DIP2B (disco interacting protein 2 homolog B)
- DNM2 (dynamin 2)
- DSCAM (DS cell adhesion molecule)
- EFNA5 (ephrin A5)
- EPHA7 (EPH receptor A7)
- ISLR (immunoglobulin superfamily containing leucine rich repeat)
- ISLR2 (immunoglobulin superfamily containing leucine rich repeat 2)
- JUP (junction plakoglobin)
- MAP2 (microtubule associated protein 2)
- MAP3K13 (mitogen-activated protein kinase kinase kinase 13)
- MEGF8 (multiple EGF like domains 8)
- MT3 (metallothionein 3)
- PLXNA4 (plexin A4)
- POU4F2 (POU class 4 homeobox 2)
- PTPRS (protein tyrosine phosphatase receptor type S)
- RTN4 (reticulon 4)
- SEMA3G (semaphorin 3G)
- SEMA4D (semaphorin 4D)
- SEMA7A (semaphorin 7A)
- SIN3A (SIN3 transcription regulator family member A)
- TWF2 (twinfilin actin binding protein 2)
- VIM (vimentin)
- ZFYVE27 (zinc finger FYVE-type containing 27)

Identifier: GO:0061387
Parent terms: is a regulation of cell growth; part of regulation of cell size
Child terms with annotated genes: regulation of axon extension (24); regulation of collateral sprouting (4)
